Organism: Homo sapiens
Source: Harmonizome dataset HMDB Metabolites of Enzymes
Set type: metabolite
Association: protein-metabolite associations by manual literature curation
Measurement: association by literature curation

Genes (34):
APOA1, APOA4, APOA5, APOB, APOC3, APOE, CD36, CEL, CES1, CETP, CPT1A, CPT1B, CPT2, DGAT1, DGAT2, LIPA, LIPC, LIPE, LIPF, LIPG, LPL, MGLL, MOGAT1, MOGAT2, MOGAT3,
MTTP, P4HB, PLB1, PNLIP, PNLIPRP1, PNLIPRP2, PNPLA3, PNPLA4, SLC27A1

Gene list: TG(22:2(13Z,16Z)/20:0/22:5(7Z,10Z,13Z,16Z,19Z))
Link: http://www.hmdb.ca/metabolites/HMDB54388
